GO term: actin filament bundle organization
Species: Aspergillus nidulans FGSC A4
Database: Gene Ontology annotations
Description: A process that results in the assembly, arrangement of constituent parts, or disassembly of an actin filament bundle.
Identifier: GO:0061572
Parent terms: is a actin filament organization
Child terms with annotated genes: actin filament bundle assembly (3); actin filament bundle distribution (1); formin-nucleated actin cable organization (1)
Aspect: biological process
Evidence codes: IBA biological aspect of ancestor

Genes annotated directly (1):
- ANIA_06685 (putative cellular morphogenesis protein (Rax2)): involved in, IBA

Further genes annotated to more specific terms (3):
- sepA
- sac6 (fimbrin)
- ANIA_07707 (alpha-actinin, sarcomeric (f-actin cross linking protein))
